FZD4-DT
Homo sapiens, Enrichr library lncHUB lncRNA Co-Expression

Set type: genes whose expression correlates most with the named gene across public RNA-seq samples
Resource: https://amp.pharm.mssm.edu/lnchub/

Genes (100):
- ABCC6 (ATP binding cassette subfamily C member 6)
- ABHD1 (abhydrolase domain containing 1)
- ACAA2 (acetyl-CoA acyltransferase 2)
- ACADM (acyl-CoA dehydrogenase medium chain)
- ACAT1 (acetyl-CoA acetyltransferase 1)
- ACBD4 (acyl-CoA binding domain containing 4)
- ACMSD (aminocarboxymuconate semialdehyde decarboxylase)
- ACOT1 (acyl-CoA thioesterase 1)
- ACOT2 (acyl-CoA thioesterase 2)
- ACOT6 (acyl-CoA thioesterase 6)
- ACSM2B (acyl-CoA synthetase medium chain family member 2B)
- ACSM5 (acyl-CoA synthetase medium chain family member 5)
- ADI1 (acireductone dioxygenase 1)
- AGBL5 (AGBL carboxypeptidase 5)
- AGMO (alkylglycerol monooxygenase)
- AIG1 (androgen induced 1)
- ATPAF1 (ATP synthase mitochondrial F1 complex assembly factor 1)
- BHMT2 (betaine--homocysteine S-methyltransferase 2)
- BPHL (biphenyl hydrolase like)
- BTD (biotinidase)
- C11orf71 (chromosome 11 open reading frame 71)
- CCDC89 (coiled-coil domain containing 89)
- CDNF (cerebral dopamine neurotrophic factor)
- CFAP68 (cilia and flagella associated protein 68)
- CHCHD10 (coiled-coil-helix-coiled-coil-helix domain containing 10)
- CLYBL (citramalyl-CoA lyase)
- CPN2 (carboxypeptidase N subunit 2)
- CPT2 (carnitine palmitoyltransferase 2)
- CYB5A (cytochrome b5 type A)
- CYP4V2 (cytochrome P450 family 4 subfamily V member 2)
- CYP8B1 (cytochrome P450 family 8 subfamily B member 1)
- DAO (D-amino acid oxidase)
- DCXR (dicarbonyl and L-xylulose reductase)
- DDT (D-dopachrome tautomerase)
- DMGDH (dimethylglycine dehydrogenase)
- DNAJC30 (DnaJ heat shock protein family (Hsp40) member C30)
- DPYS (dihydropyrimidinase)
- ECHDC3 (enoyl-CoA hydratase domain containing 3)
- ECI2 (enoyl-CoA delta isomerase 2)
- EHHADH (enoyl-CoA hydratase and 3-hydroxyacyl CoA dehydrogenase)
- FAH (fumarylacetoacetate hydrolase)
- FMO4 (flavin containing dimethylaniline monoxygenase 4)
- FN3K (fructosamine 3 kinase)
- FTCDNL1 (formiminotransferase cyclodeaminase N-terminal like)
- FZD4 (frizzled class receptor 4)
- GLYATL1 (glycine-N-acyltransferase like 1)
- HAAO (3-hydroxyanthranilate 3,4-dioxygenase)
- HIBADH (3-hydroxyisobutyrate dehydrogenase)
- HMGCL (3-hydroxy-3-methylglutaryl-CoA lyase)
- HPN (hepsin)
- HSD17B8 (hydroxysteroid 17-beta dehydrogenase 8)
- HYAL1 (hyaluronidase 1)
- IMMP2L (inner mitochondrial membrane peptidase subunit 2)
- KHK (ketohexokinase)
- LDHD (lactate dehydrogenase D)
- LRMDA (leucine rich melanocyte differentiation associated)
- LYRM1 (LYR motif containing 1)
- MIP (major intrinsic protein of lens fiber)
- MMUT (methylmalonyl-CoA mutase)
- MTARC2 (mitochondrial amidoxime reducing component 2)
- MTHFS (methenyltetrahydrofolate synthetase)
- NR1H4 (nuclear receptor subfamily 1 group H member 4)
- NUDT7 (nudix hydrolase 7)
- OCEL1 (occludin/ELL domain containing 1)
- PCBD1 (pterin-4 alpha-carbinolamine dehydratase 1)
- PECR (peroxisomal trans-2-enoyl-CoA reductase)
- PFKFB1 (6-phosphofructo-2-kinase/fructose-2,6-biphosphatase 1)
- PHYH (phytanoyl-CoA 2-hydroxylase)
- PIGP (phosphatidylinositol glycan anchor biosynthesis class P)
- PIGV (phosphatidylinositol glycan anchor biosynthesis class V)
- PIPOX (pipecolic acid and sarcosine oxidase)
- PTGR2 (prostaglandin reductase 2)
- PXMP2 (peroxisomal membrane protein 2)
- RNF5 (ring finger protein 5)
- SATL1 (spermidine/spermine N1-acetyl transferase like 1)
- SCP2 (sterol carrier protein 2)
- SDHD (succinate dehydrogenase complex subunit D)
- SHMT1 (serine hydroxymethyltransferase 1)
- SIRT5 (sirtuin 5)
- SLC25A30 (solute carrier family 25 member 30)
- SLC27A5 (solute carrier family 27 member 5)
- SLC2A2 (solute carrier family 2 member 2)
- SLC37A4 (solute carrier family 37 member 4)
- ST20-MTHFS (ST20-MTHFS readthrough)
- STBD1 (starch binding domain 1)
- TCEA3 (transcription elongation factor A3)
- TCTA (T cell leukemia translocation altered)
- TEX56P (testis expressed 56, pseudogene)
- THNSL1 (threonine synthase like 1)
- TMEM120A (transmembrane protein 120A)
- TMEM126A (transmembrane protein 126A)
- TMEM135 (transmembrane protein 135)
- TMEM140 (transmembrane protein 140)
- TMEM179B (transmembrane protein 179B)
- TMEM220 (transmembrane protein 220)
- TMEM223 (transmembrane protein 223)
- TMEM230 (transmembrane protein 230)
- UPB1 (beta-ureidopropionase 1)
- ZMYND12 (zinc finger MYND-type containing 12)
- ZNF684 (zinc finger protein 684)
